RABGAP1
Homo sapiens, miEAA, miRTarBase mature

microRNAs (47):
hsa-miR-1236-5p, hsa-miR-1238-5p, hsa-miR-1277-5p, hsa-miR-128-3p, hsa-miR-1468-3p, hsa-miR-190a-3p, hsa-miR-192-5p, hsa-miR-21-5p, hsa-miR-216a-3p, hsa-miR-224-5p, hsa-miR-27a-3p, hsa-miR-27b-3p, hsa-miR-3145-3p, hsa-miR-329-3p, hsa-miR-342-3p, hsa-miR-362-3p, hsa-miR-3681-3p, hsa-miR-3924, hsa-miR-3941, hsa-miR-4286, hsa-miR-4301, hsa-miR-4433b-5p, hsa-miR-4503, hsa-miR-4658, hsa-miR-4668-5p,
hsa-miR-4758-5p, hsa-miR-4765, hsa-miR-500b-3p, hsa-miR-5011-5p, hsa-miR-504-5p, hsa-miR-519a-3p, hsa-miR-519b-3p, hsa-miR-519c-3p, hsa-miR-541-5p, hsa-miR-548p, hsa-miR-603, hsa-miR-6083, hsa-miR-656-3p, hsa-miR-6776-3p, hsa-miR-6790-5p, hsa-miR-6792-5p, hsa-miR-6849-3p, hsa-miR-6879-3p, hsa-miR-8485, hsa-miR-9-5p, hsa-miR-92a-3p, hsa-miR-93-3p
